microRNA set: Mbnl1
Species: Mus musculus
Database: miEAA, miRTarBase mature

microRNAs (7):
mmu-miR-758-3p, mmu-miR-1199-5p, mmu-miR-686, mmu-miR-425-5p, mmu-miR-30e-5p, mmu-miR-694, mmu-miR-223-3p
